# Golgi morphology: abnormal

Organism: Candida albicans SC5314
Source: Candida Genome Database phenotype annotations

The size, shape or appearance of the Golgi apparatus or its parts.

Genes whose perturbation gives this phenotype (1):
- ARF2 (Arf family GTPase): repressible, heterozygous diploid, classical genetics, partially repressing conditions (doxycyclin), reduced number of Golgi cisternae PMID:28192532
